Relations of Homo sapiens SH2D4A in curated interaction databases, through Pathway Commons

SH2D4A interacts with AHR (BioGRID) [PMID 33961781]; ALAS1 (IntAct/BioGRID) [PMID 25416956]; ALDH9A1 (BioGRID) [PMID 35831314]; ANKRD49 (BioGRID) [PMID 33961781]; ARC (IntAct/BioGRID) [PMID 32296183]; ASNS (BioGRID) [PMID 22863883]; ATP5PB (BioGRID) [PMID 33961781]; BICD2 (BioGRID) [PMID 28718761]; BLOC1S2 (IntAct/BioGRID) [PMID 32296183]; BMP2K (IntAct) [PMID 35452674]; CADPS (BioGRID) [PMID 32296183]; CALCOCO2 (IntAct) [PMID 30886144]; CALML3 (BioGRID) [PMID 33961781]; CASK (IntAct/BioGRID) [PMID 25416956, 29892012, 32296183]; CCDC136 (IntAct) [PMID 30886144]; CCDC172 (IntAct/BioGRID) [PMID 25416956]; CCDC88B (IntAct/BioGRID) [PMID 32296183]; CDR2 (IntAct/BioGRID) [PMID 25416956, 32296183]; CDR2L (IntAct/BioGRID) [PMID 32296183]; CEP70 (IntAct/BioGRID) [PMID 25416956, 30886144, 32296183]; CEP76 (IntAct/BioGRID) [PMID 25416956]; CFAP53 (IntAct/BioGRID) [PMID 32296183]; CHMP2A (BioGRID) [PMID 35831314]; CTTN (BioGRID) [PMID 33961781]; DBNL (IntAct/BioGRID/HPRD) [PMID 16189514, 19060904, 25416956, 32296183].
SH2D4A interacts with DDX1 (BioGRID) [PMID 35831314]; DTD1 (BioGRID) [PMID 26344197]; DVL2 (BioGRID) [PMID 36398662]; EZR (IntAct/BioGRID) [PMID 29568061]; FCHO1 (IntAct/BioGRID) [PMID 32296183]; FCHSD2 (IntAct/BioGRID) [PMID 32296183]; FSD2 (IntAct/BioGRID) [PMID 25416956, 32296183]; GDA (BioGRID) [PMID 33961781]; GOLGA2 (IntAct/BioGRID) [PMID 25416956, 32296183]; GOLGA6L9 (IntAct/BioGRID) [PMID 32296183]; GPRASP2 (IntAct/BioGRID) [PMID 32296183]; GRAMD4 (IntAct/BioGRID) [PMID 32296183]; GRAP2 (IntAct/BioGRID) [PMID 32296183]; GRB2 (IntAct/BioGRID) [PMID 20936779, 32296183]; H2BC18 (IntAct/BioGRID) [PMID 30021884]; HCLS1 (IntAct/BioGRID/HPRD) [PMID 16189514, 25416956, 31515488, 32296183]; HDGF (BioGRID) [PMID 22863883]; HMBOX1 (IntAct/BioGRID) [PMID 25416956, 32296183]; HNRNPA3 (BioGRID) [PMID 35831314]; HOOK2 (IntAct/BioGRID) [PMID 32296183]; HSF2BP (IntAct/BioGRID) [PMID 32296183]; IDE (BioGRID) [PMID 35831314]; IFIT5 (BioGRID) [PMID 35831314]; IKZF1 (IntAct/BioGRID) [PMID 25416956]; KRAS (BioGRID) [PMID 30639242].
SH2D4A interacts with KRT40 (IntAct/BioGRID) [PMID 25416956, 32296183]; LDOC1 (IntAct/BioGRID) [PMID 25416956, 31515488, 32296183]; LYN (BioGRID) [PMID 23503679]; LZTS2 (IntAct/BioGRID) [PMID 25416956]; MAGEA11 (IntAct/BioGRID/HPRD) [PMID 16189514]; MAGEA6 (IntAct/BioGRID) [PMID 25416956, 32296183]; MBD3L1 (IntAct/BioGRID) [PMID 32296183]; MEOX2 (BioGRID) [PMID 32296183]; MID2 (IntAct) [PMID 30886144]; MILR1 (BioGRID) [PMID 33961781]; MINK1 (BioGRID) [PMID 33961781]; MORC2 (BioGRID) [PMID 33961781]; MORN3 (IntAct/BioGRID) [PMID 32296183]; MRFAP1 (IntAct/BioGRID) [PMID 32296183]; MRPS18C (BioGRID) [PMID 33961781]; MTUS2 (IntAct/BioGRID) [PMID 25416956, 32296183]; NDRG1 (BioGRID) [PMID 26344197]; NECAB2 (IntAct/BioGRID) [PMID 25416956, 31515488, 32296183]; NINL (IntAct/BioGRID) [PMID 25416956]; NUTM1 (IntAct/BioGRID) [PMID 25416956, 32296183]; NXF1 (BioGRID) [PMID 22658674]; OLIG1 (IntAct/BioGRID) [PMID 25814554]; PDE4DIP (IntAct/BioGRID) [PMID 25416956]; PGAM4 (BioGRID) [PMID 33961781]; PHLPP1 (BioGRID) [PMID 33397691].
SH2D4A interacts with PICK1 (IntAct/BioGRID) [PMID 32296183]; PITRM1 (BioGRID) [PMID 35831314]; PLEKHG4 (IntAct/BioGRID) [PMID 32296183]; PLOD1 (BioGRID) [PMID 35831314]; PNMA1 (IntAct/BioGRID) [PMID 25416956, 32296183]; PPP1CA (IntAct/BioGRID) [PMID 19389623, 28514442, 33961781]; PPP1CB (IntAct/BioGRID) [PMID 17353931, 25416956, 26186194, 26496610, 27107012, 27173435 and 5 more]; PPP1CC (IntAct/BioGRID) [PMID 28514442]; PPP1R7 (IntAct/BioGRID) [PMID 26186194, 27173435, 28514442, 33961781]; PRDM5 (BioGRID) [PMID 33961781]; PRKAR1B (IntAct/BioGRID) [PMID 32296183]; PSTPIP1 (IntAct/BioGRID) [PMID 25416956]; RABGGTA (BioGRID) [PMID 33961781]; RHOF (BioGRID) [PMID 31871319]; RINT1 (IntAct/BioGRID) [PMID 25416956, 32296183]; SH3GL1 (IntAct/BioGRID/HPRD) [PMID 16189514, 19060904, 25416956, 32296183]; SH3RF1 (BioGRID) [PMID 32296183]; SKAP1 (IntAct/BioGRID) [PMID 25416956]; SLAIN2 (BioGRID) [PMID 33961781]; SORBS2 (IntAct/BioGRID) [PMID 25416956]; SORBS3 (IntAct/BioGRID) [PMID 25416956, 32296183]; SPAG5 (IntAct/BioGRID) [PMID 25416956]; STAM2 (IntAct/BioGRID) [PMID 25416956]; STX11 (IntAct/BioGRID) [PMID 25416956]; SUV39H2 (BioGRID) [PMID 33961781].
SH2D4A interacts with TACC1 (IntAct/BioGRID) [PMID 25416956, 31515488, 32296183]; TBC1D9 (BioGRID) [PMID 33961781]; TF (IntAct/BioGRID) [PMID 26186194, 28514442, 33961781]; TFIP11 (IntAct/BioGRID) [PMID 25416956, 31515488, 32296183]; TMEM51 (BioGRID) [PMID 33961781]; TRAF2 (IntAct/BioGRID) [PMID 25416956]; TRIM23 (IntAct/BioGRID) [PMID 25416956]; TRIM25 (BioGRID) [PMID 35831314]; TRIM27 (IntAct/BioGRID) [PMID 25416956]; TRIM31 (BioGRID) [PMID 34650049]; TRIM54 (IntAct) [PMID 30886144]; TRIML2 (IntAct/BioGRID) [PMID 32296183]; TTC19 (IntAct/BioGRID) [PMID 32296183]; TUBA3C (IntAct/BioGRID) [PMID 26186194, 28514442, 33961781]; TUBA3D (IntAct) [PMID 28514442]; UBFD1 (BioGRID) [PMID 35831314]; UBXN11 (IntAct/BioGRID) [PMID 25416956]; USHBP1 (IntAct/BioGRID) [PMID 25416956]; VIRMA (BioGRID) [PMID 29507755]; VPS52 (IntAct/BioGRID) [PMID 25416956]; WARS1 (BioGRID) [PMID 35831314]; WWOX (IntAct/BioGRID) [PMID 32296183]; YPEL2 (IntAct/BioGRID) [PMID 32296183]; YPEL3 (BioGRID) [PMID 32296183]; ZBTB16 (IntAct/BioGRID) [PMID 25416956].
SH2D4A interacts with ZBTB2 (BioGRID) [PMID 33961781]; ZMYND12 (IntAct/BioGRID) [PMID 32296183]; ZNF133 (BioGRID) [PMID 33961781]; ZNF655 (IntAct/BioGRID) [PMID 32296183]; ZNF774 (IntAct/BioGRID) [PMID 32296183].